# biotin--[biotin carboxyl-carrier protein] ligase activity

Organism: Danio rerio
Source: Gene Ontology annotations
Aspect: molecular function
Evidence codes: IEA electronic annotation

Catalysis of the reaction: ATP + biotin + L-lysyl-[protein] = AMP + diphosphate + H+ + N(6)-biotinyl-L-lysyl-[protein].

Genes annotated directly (1):
- hlcs (holocarboxylase synthetase (biotin-(proprionyl-CoA-carboxylase (ATP-hydrolysing)) ligase)): enables, IEA

Identifier: GO:0004077
Synonyms: biotin-protein ligase activity
Parent terms: is a ligase activity, forming carbon-nitrogen bonds; is a catalytic activity, acting on a protein
